GO term: RNA lariat debranching enzyme activity
Species: Sus scrofa
Database: Gene Ontology annotations
Description: Catalysis of the hydrolysis of branched RNA structures that contain vicinal 2'-5'- and 3'-5'-phosphodiester bonds at a branch point nucleotide.
Identifier: GO:0008419
Parent terms: is a RNA endonuclease activity producing 5'-phosphomonoesters, hydrolytic mechanism
Aspect: molecular function
Evidence codes: IBA biological aspect of ancestor; IEA electronic annotation

Genes annotated directly (1):
- DBR1 (debranching RNA lariats 1): enables, IBA; IEA
